Organism: Danio rerio
Source: FishEnrichr library Phenotype GeneRIF Predicted zscore
Set type: genes predicted for the term from their co-expression with genes already linked to it

Genes (50):
ahr2, aldh8a1, anxa4, apol1, arl6ip1, cap1, capzb, caspa, cbfb, cd2ap, cebp1, cebpa, cfl1l, cxcr4b, dhrs9, dlx4b, dlx5a, ebf2, emx3, fli1rs, gadd45aa, gpr183a, gpr84, haus3, il6r,
itga6b, keap1a, mmp25b, mpx, mvp, myb, myd88, nme2b.1, notch2, npsn, optn, pkp2, ponzr1, rgs2, scinlb, selp, slc30a10, socs1a, spi1b, st3gal7, tfpi2, tlr3, tnfrsf1a, upk3b, wasb

Set: regulation of reactive oxygen species metabolic process
